Organism: Homo sapiens
Source: Enrichr library Rummagene signatures
Set type: gene sets mined from supplementary tables of open-access papers
Resource: https://rummagene.com/

Labelled down (306):
MB21D2, TUBB2A, HPDL, KLRG2, RIT2, AGTPBP1, P3H2, NUDT10, DUSP10, SYT6, DLG2, RNASE4, GPR20, PCDH10, PDK1, KDM2B, AADAT, APOBEC3F, ITM2C, PIF1, ZBTB38, MDGA2, IFITM3, IMPACT, POU2F1,
IMPG1, FGF4, ST6GALNAC2, PLAGL1, IL34, ST6GALNAC5, RNASE1, ZMYND8, MOBP, PTBP1, IRS1, RAP2A, LHFPL6, NLRP12, WASF1, PLPP7, SORL1, FGD3, RMI2, VASH2, NODAL, GJA5, USH2A, ITPR3, ADAMTSL5,
AGO1, NT5C2, F2RL1, KLHDC7A, MAPK10, ZNF280C, IFITM1, STC2, IL22RA1, ST6GAL1, RAB11FIP3, ALG1L2, SMAD7, ARHGEF10, GPM6A, NES, BEX3, SH2D4B, SYT4, OR5H1, FAT2, SH3BP2, POU5F1, DYRK1A, LDB2,
CAPS2, PXN, PIGY, CAV2, ARHGEF10L, MEIS3, SLC38A1, CPA6, ZNF483, BCAT1, TRIML2, EPHA3, APOBEC3H, PABPC4L, APOBEC4, SULT1C4, ADAMTSL2, EEF1A2, VANGL1, BCL9, CDH11, NTS, RAB18, MEIS3P1, SLC9A9,
FGF8, MGAT4C, S100G, PRDX4, ZNF397, FADS6, SALL4, SLC2A14, COL5A2, CYB5A, FILIP1L, GRIA3, ABHD12B, NUDT11, TENM2, OLFML3, AZIN1, DLEC1, CER1, ACTL6A, BTLA, SMARCA2, OR5H2, PARP11, MOSPD1,
PLPP3, WHAMM, KHDRBS2, RGS3, DUSP26, PCNX1, NLRP3, SLC2A3, NMBR, ETS1, CGNL1, RAB38, SPRY4, TMEM216, ALG1, NEDD9, IL6, ADGRL2, RASEF, BST2, SULT1C3, EOGT, NANOGP8, POU5F1B, SLC5A9,
SCGB3A2, LEFTY1, SERPINF1, GAL, KLF12, CSTF2T, MAN2A1, ATXN1, PODXL, TRIM71, GMPR, ARHGAP40, TNC, RORB, MFHAS1, BUD13, SLC22A2, VCL, GUCY2C, HMCN1, WDR4, PLAAT5, PAK1, KCNK12, PLXNB2,
ELF2, NANOGP1, TRAF3IP2, SOX14, WFDC3, EPHA2, TRPC7, PDGFB, DPP10, KHDRBS3, TFPI, PCSK9, LSM4, CCN2, SLC25A19, PIPOX, IFIT2, MEIS3P2, FZD7, TREH, VGLL4, GOLPH3L, VAMP8, PDHB, THBS2,
APP, ZP2, P2RY1, POLD4, APOBEC3G, MAD2L1, SSTR1, TBL1XR1, PDE4D, WDR26, DPPA4, GPD2, INVS, RAB4A, PMEPA1, ABCD1, HTR2C, SLC25A23, FAM174B, TMEM229A, ZNF608, NANOG, PJA1, GNB1L, WEE1,
ARSJ, CTSF, NCKAP1, NRXN1, LMNB1, CDH4, BHLHE40, NKD2, KRTAP19-1, NHP2, ALPK2, HHLA1, DMD, FLNA, ANO8, RNF19A, EDNRB, CTSO, MAGEB6B, NEGR1, ISX, PKM, CD200, KDM4C, ADGRL4,
AKAP7, DAPK1, SLCO3A1, CSMD3, WNT3, DNAH14, PIM1, SNAI1, TRPS1, SPRY2, TMEM17, TLR5, PITX2, HOXB13, GPC6, SPATS2L, IRF2BPL, OR5H15, ZNF398, PIWIL4, PLP1, TENT5B, FGF13, RGS5, UBE2D2,
GDF3, RAB17, SNX16, TPM4, CELF4, MAGEB6, APOBEC3D, SERPINE1, HAO2, LRFN5, RASAL2, BCL2L14, CALD1, AGTR1, OR5H8, TEX44, NHSL1, CYP1B1, PDLIM5, CALCR, ARL4A, ALKBH2, PER3, CCL26, APOBEC3B,
PRDM14, SACK1F, PABPC5, BTBD19, LRRN2, SATB2

Gene list: PMC4387713-supp Gad.255984.114 Table S1.xlsx-S1A-Down H3K4me3 Act Vs SB 2h-Unnamed 12
Study: PMC4387713
